2-methoxy-6-polyprenolphenol 4-hydroxylase activity
Sus scrofa, Gene Ontology annotations

Catalysis of the reaction: 2-methoxy-6-(all-trans-polyprenyl)phenol + 2 reduced [2Fe-2S]-[ferredoxin] + O2 + 2 H+ = 2-methoxy-6-(all-trans-polyprenyl)benzene-1,4-diol + 2 oxidized [2Fe-2S]-[ferredoxin] + H2O.

Identifier: GO:0120538
Parent terms: is a oxidoreductase activity, acting on paired donors, with incorporation or reduction of molecular oxygen, reduced iron-sulfur protein as one donor, and incorporation of one atom of oxygen
Aspect: molecular function
Evidence codes: IEA electronic annotation

Genes annotated directly (1):
- COQ6 (coenzyme Q6, monooxygenase): enables, IEA
